Organism: Homo sapiens
Source: DisGeNET, curated associations
Class: Disease or Syndrome

Associated genes (5):
- MYO7A (myosin VIIA): score 0.70; CLINGEN; 9 papers
- USH1C (USH1 protein network component harmonin): score 0.30; CLINGEN; 4 papers
- CDH23 (cadherin related 23): score 0.30; CLINGEN; 6 papers
- PCDH15 (protocadherin related 15): score 0.30; CLINGEN; 7 papers
- USH1G (USH1 protein network component sans): score 0.30; CLINGEN; 9 papers

Disease: USHER SYNDROME, TYPE IB (disorder)
UMLS: C1848638
